Compounds and their targets, Probes & Drugs
Organism: Homo sapiens
Each line gives the genes, then the name.

DNMT1 (biochemical pActivity 5.48); SSSIM (biochemical pActivity 6.64); DNMT3B (cellular pActivity 6.05) -> RG108
DNMT1 (biochemical pActivity 5.87) -> PD247181
DNMT1 (biochemical pActivity 5.9) -> DC_517
DNMT1 (biochemical pActivity 6.31); EHMT2 (biochemical pActivity 8.22) -> PD134183
DNMT1 (biochemical pActivity 6.37) -> MS9024
DNMT1 (biochemical pActivity 6.55); EHMT2 (biochemical pActivity 8.52) -> PD134186
DNMT1 (biochemical pActivity 6.56); EHMT2 (biochemical pActivity 7.62) -> PD134175
DNMT1 (biochemical pActivity 6.61); EHMT2 (biochemical pActivity 7.68) -> PD134176
DNMT1 (biochemical pActivity 6.64) -> GSK-3484862
DNMT1 (biochemical pActivity 6.68); EHMT2 (biochemical pActivity 8.15) -> PD134181
DNMT1 (biochemical pActivity 7.08); EHMT2 (biochemical pActivity 5.94) -> PD134440
DNMT1 (degrader; biochemical pActivity 6.64) -> GSK3484862
DNMT1 (inhibitor) -> PALIFOSFAMIDE
DNMT1 (inhibitor) -> GUADECITABINE
DNMT1 (inhibitor) -> fluorocyclopentenylcytosine
DNMT1 (inhibitor; biochemical pActivity 6.64; cellular pActivity 7.4) -> GSK3685032
DNMT3A (biochemical pActivity 5.22) -> OLIGOMYCIN A
DNMT3A (biochemical pActivity 5.8) -> CBL0137
DNMT3A (biochemical pActivity 5.96); DNMT1 (biochemical pActivity 4.0) -> PMID27376512-Compound-Figure3CN
DNMT3A (cellular pActivity 4.42); DNMT1 (cellular pActivity 4.92) -> SW155246
DNMT3B (biochemical pActivity 6.3; cellular pActivity 6.14) -> NANAFROCIN
DNMT3B (cellular pActivity 6.52); DNMT1 (cellular pActivity 5.82) -> S-tubercidinylhomocysteine
DNPH1 (biochemical pActivity 5.72) -> IST5-002
DOCK2 (cellular pActivity 4.64) -> CPYPP
DOCK5 (cellular pActivity 4.44) -> E197
DOT1L (biochemical pActivity 4.73); AMD1 (biochemical pActivity 5.05) -> PD182545
DOT1L (biochemical pActivity 7.16; cellular pActivity 8.05); DNMT1 (biochemical pActivity 8.54) -> CHEMBL2171169
DOT1L (biochemical pActivity 7.66) -> PD081283
DOT1L (biochemical pActivity 7.85) -> PD128028
DOT1L (biochemical pActivity 8.09) -> PD082793
DOT1L (biochemical pActivity 8.68) -> MU1656
DOT1L (biochemical pActivity 8.89) -> PD085115
DOT1L (biochemical pActivity 8.96) -> PD082588
DOT1L (biochemical pActivity 9.14) -> pinometostat
DOT1L (biochemical pActivity 9.14; cellular pActivity 7.03) -> PD120882
DOT1L (biochemical pActivity 9.76) -> EPZ004777
DOT1L (biochemical pActivity 9.77) -> Dot1L-IN-5
DOT1L (biochemical pActivity 9.96) -> Dot1L-IN-4
DOT1L (cellular pActivity 8.14) -> Dot1L-IN-1 (TFA)
DOT1L (inhibitor, modulator; biochemical pActivity 10.1; cellular pActivity 8.15) -> pinometostat
